Gene list: MP_DECREASED_THYMOCYTE_APOPTOSIS
Species: Mus musculus
Database: MSigDB 2026.2.Mm, Mammalian Phenotype Ontology
Description: reduction in the number of immature T cells located in the thymus that are undergoing programmed cell death
Exact source: MP:0009542

Members (15):
- Bcl2l11 (BCL2 like 11)
- Cd247 (CD247 antigen)
- Cdk6 (cyclin dependent kinase 6)
- Dtx1 (deltex 1, E3 ubiquitin ligase)
- Ets1 (Ets proto-oncogene 1, transcription factor)
- Gt(ROSA)26Sor (gene trap ROSA 26, Philippe Soriano)
- Klf13 (Kruppel-like transcription factor 13)
- Lcn2 (lipocalin 2)
- Mdm2 (MDM2 proto-oncogene)
- Mdm4 (MDM4 regulator of p53)
- Perp (PERP, TP53 apoptosis effector)
- Prkdc (protein kinase, DNA activated, catalytic polypeptide)
- Stk38 (serine/threonine kinase 38)
- Tmem109 (transmembrane protein 109)
- Trp53 (transformation related protein 53)
